Organism: Rattus norvegicus
Source: miEAA, GO Annotations indirect mature

microRNAs (3):
- rno-miR-1-3p
- rno-miR-124-3p
- rno-miR-200a-3p

microRNA set: cell-cell junction organization (GO:0045216)
